Organism: Rattus norvegicus
Source: Reactome, Enrichment Map gene sets
Note: members projected from human orthologs

Genes (17):
- Ap2m1 (adaptor related protein complex 2 subunit mu 1)
- Ap2a1 (adaptor related protein complex 2 subunit alpha 1)
- Ap2a2 (adaptor related protein complex 2 subunit alpha 2)
- Pick1 (protein interacting with PRKCA 1)
- Ap2s1 (adaptor related protein complex 2 subunit sigma 1)
- Grip1 (glutamate receptor interacting protein 1)
- Ap2b1 (adaptor related protein complex 2 subunit beta 1)
- Prkcg (protein kinase C, gamma)
- Gria1 (glutamate ionotropic receptor AMPA type subunit 1)
- Gria2 (glutamate ionotropic receptor AMPA type subunit 2)
- Grip2 (glutamate receptor interacting protein 2)
- Prkcb (protein kinase C, beta)
- Prkca (protein kinase C, alpha)
- Nsf (N-ethylmaleimide sensitive factor, vesicle fusing ATPase)
- Gria3 (glutamate ionotropic receptor AMPA type subunit 3)
- Gria4 (glutamate ionotropic receptor AMPA type subunit 4)
- Tspan7 (tetraspanin 7)

Pathway: Trafficking of GluR2-containing AMPA receptors
Identifier: 10185479
